BTBD8 (Homo sapiens): relations recorded in MSigDB transcription factor motif sets

BTBD8 has its expression controlled by FOXD1; FOXF2; NRF1.